Organism: Mus musculus
Source: Alliance of Genome Resources disease annotations
Evidence codes: IEA electronic annotation

Associated genes (1):
- Unc119 (unc-119 lipid binding chaperone): implicated via orthology, IEA based on UNC119 (Hsa)

Disease: immunodeficiency 13
A T cell deficiency characterized by decreased CD4 T-lymphocyte counts that has material basis in heterozygous mutation in the UNC119 gene on chromosome 17q11.2.
Identifier: DOID:0111987
Synonyms: IMD13
Parent terms: is a autosomal dominant disease; is a T cell deficiency
